Organism: Canis lupus familiaris
Source: Gene Ontology annotations
Aspect: biological process
Evidence codes: IBA biological aspect of ancestor; IEA electronic annotation

Genes annotated directly (3):
- ASF1A (anti-silencing function 1A histone chaperone): involved in, IBA; IEA
- CHAF1A: involved in, IBA; IEA
- NASP (nuclear autoantigenic sperm protein): involved in, IBA; IEA

Genes annotated directly: involved in, IEA (6):
- ASF1B (anti-silencing function 1B histone chaperone)
- CABIN1 (calcineurin binding protein 1)
- CHAF1B
- HAT1 (histone acetyltransferase 1)
- RBBP4 (RB binding protein 4, chromatin remodeling factor)
- UBN1 (ubinuclein 1)

GO term: DNA replication-dependent chromatin assembly
The formation of nucleosomes on newly synthesized DNA, coupled to strand elongation.
Identifier: GO:0006335
Parent terms: is a chromatin organization
